Organism: Homo sapiens
Source: miEAA, NPInter precursor

microRNAs (2):
hsa-mir-148a, hsa-mir-148b

microRNA set: RP11-332H18.4
